microRNA: gga-miR-7463-3p
Species: Gallus gallus
Database: miRDB v6.0
Method: targets predicted by MirTarget, scored from 50 to 100; a score above 80 is most likely real

Predicted targets, score 80 to 90 (146):
- COL12A1 (collagen type XII alpha 1 chain)
- KDELC2 (KDEL motif containing 2)
- CD226 (CD226 molecule)
- SENP8 (SUMO/sentrin peptidase family member, NEDD8 specific)
- DCX (doublecortin)
- LOC423629 (uncharacterized LOC423629)
- CLEC16A (C-type lectin domain family 16 member A)
- ANKS6 (ankyrin repeat and sterile alpha motif domain containing 6)
- PRKACB (protein kinase cAMP-activated catalytic subunit beta)
- GLCE (glucuronic acid epimerase)
- TAGAP (T-cell activation RhoGTPase activating protein)
- TSC22D1 (TSC22 domain family member 1)
- MN1 (MN1 proto-oncogene, transcriptional regulator)
- CPSF3 (cleavage and polyadenylation specific factor 3)
- HN1 (hematological and neurological expressed 1)
- ABHD18 (abhydrolase domain containing 18)
- RBFA (ribosome binding factor A (putative))
- BMP3 (bone morphogenetic protein 3)
- ADM (adrenomedullin)
- NEDD4 (NEDD4 E3 ubiquitin protein ligase)
- LRRC49 (leucine rich repeat containing 49)
- RHOBTB1 (Rho related BTB domain containing 1)
- SCAI (suppressor of cancer cell invasion)
- NRCAM (neuronal cell adhesion molecule)
- IRX5 (iroquois homeobox 5)
- IFTAP (intraflagellar transport associated protein)
- NUDT6 (nudix hydrolase 6)
- STK10 (serine/threonine kinase 10)
- ATP6AP2 (ATPase H+ transporting accessory protein 2)
- TAF5 (TATA-box binding protein associated factor 5)
- OLFM3 (olfactomedin 3)
- CTSZ (cathepsin Z)
- EIF5B (eukaryotic translation initiation factor 5B)
- BCLAF1 (BCL2 associated transcription factor 1)
- TTLL5 (tubulin tyrosine ligase like 5)
- FERMT2 (fermitin family member 2)
- KHDRBS3 (KH RNA binding domain containing, signal transduction associated 3)
- PROSER1 (proline and serine rich 1)
- CEP170 (centrosomal protein 170)
- STX12 (syntaxin 12)
- ADORA1 (adenosine A1 receptor)
- ACOT2 (acyl-CoA thioesterase 2)
- GPR63 (G protein-coupled receptor 63)
- SLTM (SAFB like transcription modulator)
- PUS7L (pseudouridylate synthase 7 like)
- FAM169A (family with sequence similarity 169 member A)
- RFX6 (regulatory factor X6)
- FABP1 (fatty acid binding protein 1)
- SNAP91 (synaptosome associated protein 91)
- CHSY3 (chondroitin sulfate synthase 3)
- GRM8 (glutamate metabotropic receptor 8)
- CIB3 (calcium and integrin binding family member 3)
- PDGFRL (platelet derived growth factor receptor like)
- RNF170 (ring finger protein 170)
- XKR6 (XK related 6)
- MFAP3L (microfibrillar associated protein 3 like)
- NCAM1 (neural cell adhesion molecule 1)
- GALNTL6 (polypeptide N-acetylgalactosaminyltransferase-like 6)
- SAMD8 (sterile alpha motif domain containing 8)
- CNKSR2 (connector enhancer of kinase suppressor of Ras 2)
- MAPK8 (mitogen-activated protein kinase 8)
- APP (amyloid beta precursor protein)
- SEL1L (SEL1L ERAD E3 ligase adaptor subunit)
- LGR6 (leucine rich repeat containing G protein-coupled receptor 6)
- SREK1 (splicing regulatory glutamic acid and lysine rich protein 1)
- ADAMTS19 (ADAM metallopeptidase with thrombospondin type 1 motif, 19)
- SYT4 (synaptotagmin 4)
- INO80C (INO80 complex subunit C)
- PIK3CG (phosphatidylinositol-4,5-bisphosphate 3-kinase catalytic subunit gamma)
- ITPR2 (inositol 1,4,5-trisphosphate receptor type 2)
- SENP7 (SUMO1/sentrin specific peptidase 7)
- SLC4A7 (solute carrier family 4 member 7)
- SENP2 (SUMO specific peptidase 2)
- CCSER1 (coiled-coil serine rich protein 1)
- CIMIP1 (ciliary microtubule inner protein 1)
- TIMM9 (translocase of inner mitochondrial membrane 9)
- ANKRD10 (ankyrin repeat domain 10)
- VPS4B (vacuolar protein sorting 4 homolog B)
- EVI5 (ecotropic viral integration site 5)
- EP300 (E1A binding protein p300)
- NSUN3 (NOP2/Sun RNA methyltransferase family member 3)
- DGKD (diacylglycerol kinase delta)
- MEF2A (myocyte enhancer factor 2A)
- TTLL1 (tubulin tyrosine ligase like 1)
- ITGBL1 (integrin subunit beta like 1)
- PITPNM3 (PITPNM family member 3)
- MBP (myelin basic protein)
- MBNL2 (muscleblind like splicing regulator 2)
- WWC3 (WWC family member 3)
- NBEA (neurobeachin)
- CYP2D6 (cytochrome P450 family 2 subfamily D member 6)
- C2H8orf76 (chromosome 2 C8orf76 homolog)
- TMX3 (thioredoxin related transmembrane protein 3)
- DGKB (diacylglycerol kinase beta)
- BMP5 (bone morphogenetic protein 5)
- POU6F2 (POU class 6 homeobox 2)
- DCAF5 (DDB1 and CUL4 associated factor 5)
- C2H9ORF30 (chromosome 2 open reading frame, human C9orf30)
- SOCS6 (suppressor of cytokine signaling 6)
- PLPPR4 (phospholipid phosphatase related 4)
- SPAM1 (sperm adhesion molecule 1)
- UBR7 (ubiquitin protein ligase E3 component n-recognin 7 (putative))
- PRIM2 (primase (DNA) subunit 2)
- KLHL15 (kelch like protein 15)
- METTL6 (methyltransferase like 6)
- CDPF1 (cysteine rich DPF motif domain containing 1)
- MYO5A (myosin VA)
- LSM11 (LSM11, U7 small nuclear RNA associated)
- CRISPLD1 (cysteine rich secretory protein LCCL domain containing 1)
- CLCN1 (chloride voltage-gated channel 1)
- HNRNPU (heterogeneous nuclear ribonucleoprotein U)
- NAALADL2 (N-acetylated alpha-linked acidic dipeptidase like 2)
- NPNT (nephronectin)
- BCL2L15 (BCL2 like 15)
- ZDHHC21 (zinc finger DHHC-type containing 21)
- LRRC8D (leucine rich repeat containing 8 family member D)
- PCF11 (PCF11 cleavage and polyadenylation factor subunit)
- ISL1 (ISL LIM homeobox 1)
- RECK (reversion inducing cysteine rich protein with kazal motifs)
- CPPED1 (calcineurin like phosphoesterase domain containing 1)
- RNF11 (ring finger protein 11)
- ERO1B (endoplasmic reticulum oxidoreductase 1 beta)
- RBM48 (RNA binding motif protein 48)
- GLRB (glycine receptor beta)
- SPIA3 (serpin family A member 1)
- LDB2 (LIM domain binding 2)
- TMEM164 (transmembrane protein 164)
- MANEA (mannosidase endo-alpha)
- SEC24B (SEC24 homolog B, COPII coat complex component)
- SELENOI2 (selenoprotein I 2)
- GPR82 (G protein-coupled receptor 82)
- PDLIM3 (PDZ and LIM domain 3)
- CNTN1 (contactin 1)
- TMEM135 (transmembrane protein 135)
- TPP2 (tripeptidyl peptidase 2)
- FAM199X (family with sequence similarity 199X)
- PDCD6 (programmed cell death 6)
- ZBTB20 (zinc finger and BTB domain containing 20)
- GUCY1A2 (guanylate cyclase 1 soluble subunit alpha 2)
- ATP1B3 (ATPase Na+/K+ transporting subunit beta 3)
- SLC17A9 (solute carrier family 17 member 9)
- ZNF366 (zinc finger protein 366)
- PHB2 (prohibitin 2)
- PDCD7 (programmed cell death 7)
- PAPD5 (poly(A) RNA polymerase D5, non-canonical)
- M6PR (mannose-6-phosphate receptor, cation dependent)

Predicted targets, score 90 to 100 (61):
ADAMTS5 ALS2 ARIH1 ARL1 ARRDC3 ATP6V1G1 ATRN ATRNL1 BANK1 BMT2 BPTF CALD1 CLSTN2 COPA CTNNB1 DPH6 DPP8 EFR3A FST GLS2 GPC5 GZF1 HECA HOOK3 HSPA12A
INO80D INPP4B IRS2 LGR5 LOC101749628 LOC419080 LPP MMP17 NAMPTP1 NCAM2 NFIB NR2C2 OPRM1 OR5AS1 PHACTR2 PHF3 POLE3 PPWD1 PUDP QKI RFFL SLC22A2 SLC38A11 SLK SLMAP
STAG2 STT3B TENM1 TRIM2 UGT8 USP12 VCAN WASL ZBTB10 ZDHHC17 ZFX

Transcript models since retired from RefSeq, score 80 or more (166):
XM_003642990 XM_003642995 XM_004936566 XM_004936599 XM_004937516 XM_004938021 XM_004938345 XM_004938639 XM_004939071 XM_004940455 XM_004941554 XM_004943933 XM_004949811 XM_015272648 XM_015274382 XM_015274385 XM_015274392 XM_015274396 XM_015274401 XM_015274407 XM_015274411 XM_015274425 XM_015274431 XM_015274440 XM_015274443
XM_015274725 XM_015275714 XM_015275858 XM_015275859 XM_015275926 XM_015277523 XM_015277530 XM_015278173 XM_015278174 XM_015278175 XM_015278176 XM_015278177 XM_015278178 XM_015278179 XM_015278191 XM_015278509 XM_015278623 XM_015278743 XM_015278828 XM_015278903 XM_015278910 XM_015279837 XM_015279844 XM_015279846 XM_015279847
XM_015279848 XM_015280077 XM_015280079 XM_015280081 XM_015280082 XM_015280105 XM_015280202 XM_015280228 XM_015280371 XM_015280426 XM_015280430 XM_015280432 XM_015280453 XM_015280494 XM_015280515 XM_015280580 XM_015280584 XM_015280585 XM_015280586 XM_015280683 XM_015280706 XM_015280741 XM_015280850 XM_015281412 XM_015281413
XM_015281416 XM_015281417 XM_015281763 XM_015281790 XM_015281876 XM_015281877 XM_015281879 XM_015282485 XM_015283123 XM_015283157 XM_015283693 XM_015284534 XM_015284687 XM_015284688 XM_015284689 XM_015284690 XM_015284845 XM_015284847 XM_015284848 XM_015284849 XM_015284850 XM_015284851 XM_015284853 XM_015285272 XM_015285386
XM_015287200 XM_015287202 XM_015287207 XM_015287339 XM_015288129 XM_015288439 XM_015288717 XM_015289597 XM_015290817 XM_015291310 XM_015291435 XM_015291436 XM_015291438 XM_015291439 XM_015291440 XM_015291879 XM_015292209 XM_015292210 XM_015292212 XM_015292214 XM_015292470 XM_015293018 XM_015293019 XM_015293020 XM_015293022
XM_015293023 XM_015293025 XM_015293026 XM_015293027 XM_015293028 XM_015293030 XM_015293032 XM_015293033 XM_015293034 XM_015293035 XM_015293036 XM_015293037 XM_015293038 XM_015293039 XM_015293618 XM_015294037 XM_015295400 XM_015296407 XM_015297109 XM_015297124 XM_015297580 XM_015298033 XM_015298034 XM_015298035 XM_015298036
XM_015298037 XM_015298038 XM_015298040 XM_015298041 XM_015298043 XM_015298173 XM_015298174 XM_015298726 XM_015300196 XM_015300197 XM_414903 XM_415651 XM_415741 XM_417330 XM_422352 XM_425086
